benzoyl-CoA metabolic process (GO:1901787)
Homo sapiens, miEAA, GO Annotations indirect mature

microRNAs (18):
- hsa-miR-1281
- hsa-miR-1304-3p
- hsa-miR-1307-3p
- hsa-miR-1539
- hsa-miR-1976
- hsa-miR-3193
- hsa-miR-4284
- hsa-miR-4485-5p
- hsa-miR-4638-5p
- hsa-miR-4772-3p
- hsa-miR-498-5p
- hsa-miR-5693
- hsa-miR-660-3p
- hsa-miR-6741-3p
- hsa-miR-6791-3p
- hsa-miR-6829-3p
- hsa-miR-6890-3p
- hsa-miR-891a-3p
